apolipoprotein A-I receptor activity
Gallus gallus, Gene Ontology annotations

Combining with an apolipoprotein A-I receptor ligand and transmitting the signal from one side of the membrane to the other to initiate a change in cell activity.

Identifier: GO:0034188
Parent terms: is a transmembrane signaling receptor activity; is a apolipoprotein receptor activity
Aspect: molecular function
Evidence codes: IBA biological aspect of ancestor; IEA electronic annotation

Genes annotated directly (2):
- ABCA1 (ATP binding cassette subfamily A member 1): enables, IEA
- ABCA7 (ATP binding cassette subfamily A member 7): enables, IBA
